Organism: Mus musculus
Source: MSigDB 2026.2.Mm, BioCarta pathways

Members (14):
- Il5 (interleukin 5)
- Prkar1b (protein kinase, cAMP dependent regulatory, type I beta)
- Mapk14 (mitogen-activated protein kinase 14)
- Maf (MAF bZIP transcription factor)
- Prkar2a (protein kinase, cAMP dependent regulatory, type II alpha)
- Il13 (interleukin 13)
- Prkacb (protein kinase, cAMP dependent, catalytic, beta)
- Gata3 (GATA binding protein 3)
- Nfatc1 (nuclear factor of activated T cells, cytoplasmic, calcineurin dependent 1)
- Prkar2b (protein kinase, cAMP dependent regulatory, type II beta)
- Il4 (interleukin 4)
- Prkar1a (protein kinase, cAMP dependent regulatory, type I, alpha)
- Nfatc2 (nuclear factor of activated T cells, cytoplasmic, calcineurin dependent 2)
- Map2k3 (mitogen-activated protein kinase kinase 3)

Set: BIOCARTA_GATA3_PATHWAY
GATA3 participate in activating the Th2 cytokine genes expression. CD4+ helper T cells differentiate into distinct subtypes, Th1 and Th2 cells. Th2 cells are involved in the response to extracellular helminthe parasites and allergic responses and secrete a distinct set of cytokines including IL-4, IL-5 and IL-13. The development and differentiation of T cells is influenced by many factors, including transcription factors such as GATA-3, a transcription factor associated with induction of Th2 cells. Factors that increase cAMP levels in Th2 cells activate p38 kinase, which phosphorylates and activates GATA-3 independently of PKA. Cells expressing GATA-3 develop the profile of Th2 cells, secreting IL-4, IL-5 and IL-13. These cytokines are found in a gene cluster together and are regulated coordinately by GATA-3. Binding of GATA-3 in the regulatory regions of these genes alters chromatin structure, increasing accessibility to other transcription factors. Activation of the T cell receptor through interaction with antigen on antigen presenting cells activates NFAT and other transcription factors that cooperate with GATA-3 in inducing Th2 cell differentiation. Dominant negative GATA-3 can repress the secretion of these cytokines and block the airway inflammation that causes asthma. Blocking GATA-3 action such as through antisense treatment has been suggested as a therapeutic strategy to treat asthma. GATA-3 has also been implicated in developmental processes such as the development of the inner ear.
